Organism: Caenorhabditis elegans
Source: Alliance of Genome Resources curated wild-type expression

Genes expressed here (5):
- hlh-2 (Helix-loop-helix protein hlh-2): (Nematoda Life Stage, immunohistochemistry) PMID:9187144
- elt-6 (Transcription factor elt-6): (Nematoda Life Stage, in situ reporter) PMID:11532911
- egl-18 (Putative transcription factor egl-18): (Nematoda Life Stage, in situ reporter) PMID:11532911
- pes-1 (Forkhead box protein pes-1): (Nematoda Life Stage, in situ reporter) PMID:8162851
- ten-1 (EGF-like domain-containing protein;Teneurin-1;Tox-GHH domain-containing protein): (Nematoda Life Stage, in situ reporter) PMID:15936327

Structure: ABpraaaaa
embryonic cell
Identifier: WBbt:0006631
Parent terms: is a embryonic cell
